Gene set: Hepatic Siderosis
Species: Homo sapiens
Database: Harmonizome dataset DisGeNET Gene-Disease Associations
Link: https://www.disgenet.org/browser/0/1/0/C0948120
Set type: disease
Association: gene-disease associations curated from genetic association studies
Measurement: genetic association by data aggregation from genome-wide association and other genetic association studies

Genes (8):
CHMP2B HFE UROD SLC11A2 SERPINA1 SLC40A1 DMRT1 HAMP
